# abnormal brain development

Organism: Rattus norvegicus
Source: Rat Genome Database, Mammalian Phenotype annotations

aberrant or incomplete differentiation of the brain

Genes whose perturbation gives this phenotype (2):
- Csf1r (colony stimulating factor 1 receptor): PMID:33450391
- Dcx (doublecortin): PMID:14625554

Further genes annotated to more specific terms (2):
Ccdc39, Eml1

Identifier: MP:0000913
Synonyms: brain development abnormalities
Parent terms: is a abnormal brain morphology; is a abnormal nervous system development
Child terms with annotated genes: hydrocephaly (1); abnormal forebrain development (1)
